Caulobacter vibrioides NA1000: curated Gene Ontology annotations
Source: UniProt-GOA
Evidence codes: EXP inferred from experiment; IDA direct assay; IMP mutant phenotype; IPI physical interaction; ISS sequence or structural similarity

DNA damage response (biological process, GO:0006974)
- sidA (Cell division inhibitor SidA): involved in, IDA PMID:21685367

Gram-negative-bacterium-type cell wall biogenesis (biological process, GO:0043164)
- mreC (Cell shape-determining protein MreC): involved in, IMP PMID:17880425

negative regulation of cell division (biological process, GO:0051782)
- sidA: involved in, IDA PMID:21685367

negative regulation of phosphate metabolic process (biological process, GO:0045936)
- phoU (Phosphate-specific transport system accessory protein PhoU homolog): involved in, ISS

negative regulation of phosphate transmembrane transport (biological process, GO:2000186)
- phoU: involved in, ISS

phosphorelay signal transduction system (biological process, GO:0000160)
- divK (Response regulatory domain-containing protein): involved in, IDA PMID:16176121

regulation of cell shape (biological process, GO:0008360)
- mreC: involved in, IMP PMID:17880425

cytoplasm (cellular component, GO:0005737)
- fzlC (FtsZ-localized protein C): located in, EXP PMID:27028265
- smpB (SsrA-binding protein): located in, EXP PMID:19805312
- sigF (ECF RNA polymerase sigma factor SigF): located in, EXP PMID:22985357
- fzlA (FtsZ-localized protein A): located in, EXP PMID:27028265
- mreB (Cell shape-determining protein MreB): located in, EXP PMID:14982627
- parB (Chromosome-partitioning protein ParB): located in, EXP PMID:9054507
- phoU: located in, ISS

periplasmic space (cellular component, GO:0042597)
- mreC: located in, IDA PMID:16344480; located in, EXP PMID:17880425
- dipM (Cell division protein DipM): located in, EXP PMID:20497502; located in, EXP PMID:20497503; located in, EXP PMID:20497504

plasma membrane (cellular component, GO:0005886)
- fzlC: located in, EXP PMID:27028265
- sidA: located in, IDA PMID:21685367

protein-DNA complex (cellular component, GO:0032993)
- CCNA_03811 (HTH lysR-type domain-containing protein): part of, IPI with RefSeq:NC_011916.1 PMID:21257767
- fur (Ferric uptake regulation protein): part of, IPI with RefSeq:NC_002696.2 PMID:19520766; part of, IMP PMID:19520766

D-xylose 1-dehydrogenase (NAD+) activity (molecular function, GO:0047838)
- xylB (D-xylose 1-dehydrogenase): enables, EXP PMID:17172333

DNA-binding transcription activator activity (molecular function, GO:0001216)
- CCNA_03811: enables, IPI with RefSeq:NC_011916.1 PMID:21257767
- fur: enables, IPI with RefSeq:NC_002696.2 PMID:19520766; enables, IMP PMID:19520766

DNA-binding transcription repressor activity (molecular function, GO:0001217)
- fur: enables, IPI with RefSeq:NC_002696.2 PMID:19520766

identical protein binding (molecular function, GO:0042802)
- divL (histidine kinase): enables, IPI with UniProtKB:A0A0H3CDI6 PMID:25349992
- pdeA (GGDEF/EAL phosphodiesterase PdeA): enables, IPI with UniProtKB:A0A0H3CDG5 PMID:22682744
- lpxI (UDP-2,3-diacylglucosamine pyrophosphatase LpxI): enables, IPI with UniProtKB:A0A0H3C8Q1 PMID:23042606

peptidoglycan glycosyltransferase activity (molecular function, GO:0008955)
- ftsW (Probable peptidoglycan glycosyltransferase FtsW): enables, ISS

protein binding (molecular function, GO:0005515)
- divJ (histidine kinase): enables, IPI with UniProtKB:A0A0H3C9D0 PMID:25349992
- divL: enables, IPI with UniProtKB:A0A0H3C9D0 PMID:25349992
- divK: enables, IPI with UniProtKB:A0A0H3C5M8 PMID:25349992; enables, IPI with UniProtKB:A0A0H3CCG1 PMID:25349992; enables, IPI with UniProtKB:A0A0H3CDI6 PMID:25349992
- CCNA_01615 (Cell elongation specific D,D-transpeptidase): enables, IPI with UniProtKB:B8H610 PMID:16344480
- pleC (histidine kinase): enables, IPI with UniProtKB:A0A0H3C9D0 PMID:25349992
- tipN (Polar localization protein TipN): enables, IPI with UniProtKB:B8GW31 PMID:20802464
- mreC: enables, IPI with UniProtKB:A0A0H3C8J0 PMID:16344480
- stpB (Stalk cross-band protein StpB): enables, IPI with UniProtKB:A0A0H3CCF8 PMID:23201141
- stpA (Stalk cross-band protein StpA): enables, IPI with UniProtKB:A0A0H3CAY8 PMID:23201141
- parA (Chromosome partitioning protein ParA): enables, IPI with UniProtKB:A0A0H3C899 PMID:20802464

protein homodimerization activity (molecular function, GO:0042803)
- hemF (Oxygen-dependent coproporphyrinogen-III oxidase): enables, ISS
- phoU: enables, ISS

serine C-palmitoyltransferase activity (molecular function, GO:0004758)
- spt (Serine palmitoyltransferase): enables, EXP PMID:34969973

serine-type D-Ala-D-Ala carboxypeptidase activity (molecular function, GO:0009002)
- ftsI (Probable peptidoglycan D,D-transpeptidase FtsI): enables, ISS

transcription cis-regulatory region binding (molecular function, GO:0000976)
- CCNA_03811: enables, IPI with RefSeq:NC_011916.1 PMID:21257767
- fur: enables, IPI with RefSeq:NC_002696.2 PMID:19520766; enables, IMP PMID:19520766
